Organism: Mus musculus
Source: Mouse Genome Informatics, Mammalian Phenotype annotations of single-gene genotypes

Genes whose perturbation gives this phenotype (1):
- Snai2 (snail family zinc finger 2): Snai2<tm2Grid>/Snai2<tm2Grid> PMID:12444107

Phenotype: decreased forehead pigmentation
visually detectable dilution of pigment present in the forehead
Identifier: MP:0030054
Synonyms: forehead hypopigmentation; reduced forehead pigmentation
Parent terms: is a decreased skin pigmentation; is a abnormal forehead pigmentation
